Organism: Homo sapiens
Source: ChEA3 tissue library, upper GI
Content: genes co-expressed with the factor in samples of this tissue

Co-expressed genes (300):
RP11-47A17.2, GAL3ST2, RP11-434H6.2, URAD, ZNF965P, SRD5A3P1, RP11-578F21.6, SPMAP2L, NXPE1, SLC6A7, AC024060.1, ELOA2, RBMXL3, MUC2, SDHDP2, RXFP4, RP11-382N13.3, TMEM72, RP11-697N18.2, BCRP8, HIRAP1, ALG1L8P, AC104073.1, NXPE4, RP11-241M13.2,
GSG1L, CCDC92B, PRB1, DUSP8P2, RPS3P2, PCDH8P1, AC017028.1, CHCHD4P4, RP5-998G20.1, KB-1247B1.1, CHAT, KCNA6, RP11-148O7.2, FKBP1AP2, KIR3DS1, FAM47A, GPT, PVRIG2P, UGT1A13P, CTC-344H19.6, RP11-77K12.1, NEU4, RP11-7G12.2, CDC42EP3P1, RP11-328P23.3,
RP11-15J10.9, AC129492.1, H3-4, PCK1, AC092384.1, TRBV29OR9-2, AGGF1P6, ATOH1, CEACAM16, RP5-1061H20.3, RP11-95J11.1, GRIN1, WNK2, MYL6BP1, AC018867.1, YR211F11.2, SLC32A1, RP11-172C16.5, AC096649.1, RP11-212F11.1, CTB-25J19.1, AC005838.2, RP11-43P8.2, SOWAHA, RP11-62C3.10,
DDI1, RP11-451H23.1, RP11-560G2.2, ITIH3, DISP2, RP11-613E4.4, MTCO3P9, TMEM238, GP9, CDX1, CDX2, SP8, NRSN1, YTHDF1P1, ZNF511-PRAP1, WFDC6, REPS2, RP11-440E5.1, FCGBP, DADB-127H9.10, ANGPTL8, DGKZP1, DGKQ, RP11-407N17.2, OAZ2,
RETNLB, PROB1, RP4-659I19.1, HTATSF1P2, RP11-343B22.2, CTD-3222D19.2, HAND1, AIFM3, STUM, AMN, RP11-641C17.1, CTAGE14P, CA7, OMP, KLK15, RP11-795J1.2, HOXA11, SPACA4, KCNJ9, RP11-823P9.3, RP11-349G13.3, TYRO3P, RP11-172C16.4, MYO7B, PHGR1,
PPP2R2DP1, RP11-255H23.5, ARHGEF10L, CES3, FOXD2, H2AZP6, RP11-141C7.3, LGALS4, OR2A13P, RP11-346C16.2, LEFTY1, AJM1, LA16C-360H6.2, CDHR1, MYO1D, C17orf100, PTGDR, ZFHX3, ABCG8, RPL35AP30, UGT1A9, ANKRD30BL, RP11-379I19.2, RP11-12J10.3, NPY4R,
RNF113B, RP11-678G14.5, SKOR2, GULOP, ABR, EIF4HP2, TUBAL3, ZIC3, ACSS2, NRARP, RP11-1007J8.1, UBE2FP1, TRAJ33, LETM1P2, PRELID1P3, AGGF1P2, RP11-780M14.1, GUSBP8, SLC25A6P3, CDSN, SBF1P1, TPM3P7, BUB1P1, RP11-169D4.4, CCDC87,
CC2D1A, TRPM4, RP11-807H22.6, LLGL2, USP35, RAB19, PADI2, HSD11B2, EPPK1, DUX4L9, NEURL1, NOTCH1, BICDL2, SNRNP70, RP11-357K9.2, KCNV2, THEM6, RP11-314N13.10, ATF4P3, AC114812.5, CTD-2266L18.1, SH3GL1P2, CCNJP2, ANO7, HOXC12,
RP11-110J1.2, RP11-476C8.2, RP4-800G7.3, RP11-443P15.2, CTD-2547E10.3, HMGA1P2, MYH14, CAPN15, MPST, RP11-424M22.1, ATP2A3, TFAP2E, MYO9B, ARL2BPP7, RP4-775C13.2, RP11-208G20.3, IL17RE, MAB21L2, NXPE2, AC009299.5, RP11-497H16.5, PCNAP1, CLDN3, SPIRE2, RP11-80H5.5,
RP11-354B3.1, GNG10P1, AC133644.3, LRRC26, ZZEF1, SATB2, GAPDHP27, DTX2P1, BEST2, MS4A12, LDHD, RP11-181D18.4, KRT19P6, CTD-2012J19.1, VPS51, RP11-178C3.8, RP11-666F17.2, SLC34A3, WFDC13, ENTPD8, RP11-131O15.2, RP11-525G12.1, ITPKA, NHERF4, HNRNPUL2-BSCL2,
ZNRF2, BAIAP2L2, RABL6, AC024937.4, TNRC18, ZBTB7A, CTC-398G3.6, BTF3P12, POLR2KP2, REXO1, AC019206.1, QTRT1P1, RAET1M, TRIM15, LONRF3, AC003005.4, RP11-49C9.2, DDTP1, FBXL8, EFNA2, GPR75-ASB3, CRACR2B, RP11-232A1.2, HS3ST4, KIFC2,
HR, SDHAP1, ACADS, RP11-731D1.1, RP11-98J23.1, RAD51L3-RFFL, RP11-702C7.1, CFD, SACK1E, RPEP3, RP11-15E1.6, EPS8L3, LLNLR-276E7.1, RP11-573M3.3, RP11-861L17.2, NRBF2P5, PKD1P1, ITM2C, CROCC, RP11-12D24.6, GAK, RP11-71C5.2, MUC4, PHB1P5, CEP170B

Transcription factor: FOXE3 (forkhead box E3)
